TRIM52-AS1
Homo sapiens, Enrichr library lncHUB lncRNA Co-Expression

Set type: genes whose expression correlates most with the named gene across public RNA-seq samples
Resource: https://amp.pharm.mssm.edu/lnchub/

Genes (100):
ABHD14A, AIP, ALKBH4, ALKBH7, ANAPC15, ARIH2OS, ARL6IP4, BAD, BLOC1S1, C11orf68, C12orf57, CCDC142, CCDC167, CDPF1, CFAP410, CHCHD5, CHMP6, CUEDC2, CUTA, CZIB, DCTN3, DGCR6L, DNAJC30, DNLZ, DPM3,
ECSIT, ELP5, ELP6, FAU, FBXL15, FDX2, FIS1, FMC1, FUZ, GABARAP, GPANK1, HIGD2A, LAMTOR4, LRTOMT, MBLAC1, MCRIP1, MDP1, MICOS13, MRPL53, MRPL54, MYG1, NAA38, NDUFA11, NDUFA13, NDUFA2,
NDUFA3, NDUFAF8, NDUFB1, NDUFB11, NDUFB7, NDUFS7, NFKBIL1, NHP2, PEX39, PFDN5, PHPT1, PIN1, POLR2J, R3HCC1, RING1, RMND5B, RNASEH2C, RNASEK-C17orf49, RNF25, SDHAF1, SGF29, SMDT1, SMIM11, SMIM11B, SNRNP35,
SPAG7, SRRM5, STX8, TCEA2, TMEM222, TMEM42, TSR3, TXN2, TZMP1, UBL7, UBXN1, UCK1, USE1, WDR83, XTBD1, YBEY, YJU2, ZBED11, ZMAT5, ZNF32, ZNF358, ZNF428, ZNF580, ZNF688, ZNHIT1
